Set: IGF1R signaling cascade
Species: Homo sapiens
Database: Harmonizome dataset Reactome Pathways 2024
Link: https://reactome.org/PathwayBrowser/#/R-HSA-2428924
Set type: pathway
Association: protein-pathway associations from curated pathways
Measurement: association by literature curation

Genes (53):
AKT2, FGF1, FGF10, FGF16, FGF17, FGF18, FGF19, FGF2, FGF20, FGF22, FGF23, FGF3, FGF4, FGF5, FGF6, FGF7, FGF8, FGF9, FGFR1, FGFR2, FGFR3, FGFR4, FLT3, FLT3LG, FRS2,
GAB1, GAB2, GRB2, HRAS, IGF1, IGF1R, IGF2, IRS1, IRS2, IRS4, KL, KLB, KRAS, NRAS, PDE3B, PDPK1, PIK3C3, PIK3CA, PIK3CB, PIK3R1, PIK3R2, PIK3R4, PTPN11, SHC1, SOS1,
THEM4, TLR9, TRIB3
